Organism: Homo sapiens
Source: Gene Ontology annotations
Aspect: biological process
Evidence codes: IEP expression pattern

Genes annotated directly (1):
- CRIP1 (cysteine rich protein 1): involved in, IEP PMID:9507743

GO term: prostate gland stromal morphogenesis
The process in which the prostate gland stroma is generated and organized. The prostate gland stroma is made up of the mesenchymal or fibroblast cells of the prostate gland.
Identifier: GO:0060741
Parent terms: is a developmental process involved in reproduction; is a anatomical structure morphogenesis; part of prostate gland morphogenesis; part of connective tissue development
